Organism: Homo sapiens
Source: DisGeNET, curated associations
Class: Disease or Syndrome

Associated genes (5):
- PRSS1 (serine protease 1): score 0.37; CTD; 1 papers
- SPINK1 (serine peptidase inhibitor Kazal type 1): score 0.32; CTD; 0 papers
- CFTR (CF transmembrane conductance regulator): score 0.30; CTD; 0 papers
- PRSS2 (serine protease 2): score 0.30; CTD; 0 papers
- CTRC (chymotrypsin C): score 0.30; CTD; 0 papers

Disease: Autosomal Dominant Hereditary Pancreatitis
UMLS: C4080064
